# Horner's syndrome

Organism: Homo sapiens
Source: Enrichr library Rare Diseases AutoRIF Gene Lists
Set type: genes associated with a disease
Resource: https://amp.pharm.mssm.edu/geneshot/

Genes (148):
- CD40 (CD40 molecule)
- PIP (prolactin induced protein)
- YWHAE (tyrosine 3-monooxygenase/tryptophan 5-monooxygenase activation protein epsilon)
- INHA (inhibin subunit alpha)
- PAX5 (paired box 5)
- HIRA (histone cell cycle regulator)
- BAX (BCL2 associated X, apoptosis regulator)
- TLE5 (TLE family member 5, transcriptional modulator)
- MARS1 (methionyl-tRNA synthetase 1)
- GARS1 (glycyl-tRNA synthetase 1)
- HMGB1 (high mobility group box 1)
- VIM (vimentin)
- C7 (complement C7)
- PALM (paralemmin)
- CAPS (calcyphosine)
- CA2 (carbonic anhydrase 2)
- PRKN (parkin RBR E3 ubiquitin protein ligase)
- C2 (complement C2)
- GDNF (glial cell derived neurotrophic factor)
- PKD2 (polycystin 2, transient receptor potential cation channel)
- CKAP4 (cytoskeleton associated protein 4)
- ADRA2A (adrenoceptor alpha 2A)
- CAD (carbamoyl-phosphate synthetase 2, aspartate transcarbamylase, and dihydroorotase)
- BDNF (brain derived neurotrophic factor)
- TEC (tec protein tyrosine kinase)
- BPI (bactericidal permeability increasing protein)
- AMPH (amphiphysin)
- BOLL (boule RNA binding protein)
- NODAL (nodal growth differentiation factor)
- PTS (6-pyruvoyltetrahydropterin synthase)
- MED19 (mediator complex subunit 19)
- CD34 (CD34 molecule)
- REN (renin)
- SST (somatostatin)
- AP4S1 (adaptor related protein complex 4 subunit sigma 1)
- AP4B1 (adaptor related protein complex 4 subunit beta 1)
- FAU (FAU ubiquitin like and ribosomal protein S30 fusion)
- ADAR (adenosine deaminase RNA specific)
- BAD (BCL2 associated agonist of cell death)
- C6 (complement C6)
- CD99 (CD99 molecule (Xg blood group))
- RET (ret proto-oncogene)
- SRM (spermidine synthase)
- GALE (UDP-galactose-4-epimerase)
- PREPL (prolyl endopeptidase like)
- CIC (capicua transcriptional repressor)
- CYP3A4 (cytochrome P450 family 3 subfamily A member 4)
- MYC (MYC proto-oncogene, bHLH transcription factor)
- POLE (DNA polymerase epsilon, catalytic subunit)
- TG (thyroglobulin)
- GAN (gigaxonin)
- MSN (moesin)
- CD68 (CD68 molecule)
- TBCK (TBC1 domain containing kinase)
- VIP (vasoactive intestinal peptide)
- RHO (rhodopsin)
- AFP (alpha fetoprotein)
- IVL (involucrin)
- MIF (macrophage migration inhibitory factor)
- SIL1 (SIL1 nucleotide exchange factor)
- PRL (prolactin)
- EHMT1 (euchromatic histone lysine methyltransferase 1)
- COIL (coilin)
- CHIA (chitinase acidic)
- CX3CR1 (C-X3-C motif chemokine receptor 1)
- LSS (lanosterol synthase)
- ETS2 (ETS proto-oncogene 2, transcription factor)
- NAPB (NSF attachment protein beta)
- SRSF2 (serine and arginine rich splicing factor 2)
- CCL2 (C-C motif chemokine ligand 2)
- MYOD1 (myogenic differentiation 1)
- FST (follistatin)
- INS (insulin)
- LAT (linker for activation of T cells)
- MALL (mal, T cell differentiation protein like)
- POR (cytochrome p450 oxidoreductase)
- CD4 (CD4 molecule)
- FOS (Fos proto-oncogene, AP-1 transcription factor subunit)
- APC (APC regulator of Wnt signaling pathway)
- DAP (death associated protein)
- FGF2 (fibroblast growth factor 2)
- CARS1 (cysteinyl-tRNA synthetase 1)
- KY (kyphoscoliosis peptidase)
- ATM (ATM serine/threonine kinase)
- MUSK (muscle associated receptor tyrosine kinase)
- FH (fumarate hydratase)
- TES (testin LIM domain protein)
- CSK (C-terminal Src kinase)
- PAFAH1B1 (platelet activating factor acetylhydrolase 1b regulatory subunit 1)
- SRI (sorcin)
- CFP (complement factor properdin)
- PSD (pleckstrin and Sec7 domain containing)
- FGB (fibrinogen beta chain)
- ARPIN (actin related protein 2/3 complex inhibitor)
- MARCO (macrophage receptor with collagenous structure)
- NES (nestin)
- TNF (tumor necrosis factor)
- MAL (mal, T cell differentiation protein (MAL blood group))
- SACS (sacsin molecular chaperone)
- ITCH (itchy E3 ubiquitin protein ligase)
- CD5 (CD5 molecule)
- GK (glycerol kinase)
- PDF (peptide deformylase, mitochondrial)
- FAS (Fas cell surface death receptor)
- FAP (fibroblast activation protein alpha)
- KARS1 (lysyl-tRNA synthetase 1)
- ARC (activity regulated cytoskeleton associated protein)
- TTPA (alpha tocopherol transfer protein)
- POMC (proopiomelanocortin)
- GFAP (glial fibrillary acidic protein)
- SHB (SH2 domain containing adaptor protein B)
- FEV (FEV transcription factor, ETS family member)
- PGR (progesterone receptor)
- AP4E1 (adaptor related protein complex 4 subunit epsilon 1)
- PTH (parathyroid hormone)
- CHRNB4 (cholinergic receptor nicotinic beta 4 subunit)
- PRNP (prion protein (Kanno blood group))
- CEACAM5 (CEA cell adhesion molecule 5)
- EWSR1 (EWS RNA binding protein 1)
- TSHR (thyroid stimulating hormone receptor)
- MIP (major intrinsic protein of lens fiber)
- ARTN (artemin)
- MTHFR (methylenetetrahydrofolate reductase)
- C3 (complement C3)
- FMR1 (fragile X messenger ribonucleoprotein 1)
- MBP (myelin basic protein)
- DAO (D-amino acid oxidase)
- MTOR (mechanistic target of rapamycin kinase)
- NSF (N-ethylmaleimide sensitive factor, vesicle fusing ATPase)
- BCR (BCR activator of RhoGEF and GTPase)
- FLI1 (Fli-1 proto-oncogene, ETS transcription factor)
- FRY (FRY microtubule binding protein)
- POLI (DNA polymerase iota)
- ANG (angiogenin)
- C5 (complement C5)
- CD44 (CD44 molecule (IN blood group))
- DOK7 (docking protein 7)
- AGA (aspartylglucosaminidase)
- MECP2 (methyl-CpG binding protein 2)
- TPO (thyroid peroxidase)
- POLL (DNA polymerase lambda)
- MIA (MIA SH3 domain containing)
- AQP4 (aquaporin 4)
- NMU (neuromedin U)
- AP4M1 (adaptor related protein complex 4 subunit mu 1)
- RAN (RAN, member RAS oncogene family)
- TLR4 (toll like receptor 4)
- RYR2 (ryanodine receptor 2)
